Organism: Drosophila melanogaster
Source: FlyBase phenotype annotations (phenotypic class, or the anatomical structure affected)

Genes whose perturbation gives this phenotype (1):
- Inx2 (Innexin 2): Inx2<G0016> PMID:11956317

Further genes annotated to more specific terms (11):
bowl, Cdc42, ci, Delta, drm, fand, fng, lin, N, shot, Su(H)

Phenotype: proventriculus primordium
A(n) primordium that develops into some embryonic proventriculus.
Identifier: FBbt:00005550
Parent terms: is a primordium
Child terms with annotated genes: keyhole structure (9); proventriculus outer layer primordium (4); proventriculus inner layer primordium (6); proventriculus intermediate layer primordium (6)
